Organism: Homo sapiens
Source: DSigDB
Evidence: ChEMBL activity

Targets (5):
- CYP2C19 (cytochrome P450 family 2 subfamily C member 19)
- CYP1A2 (cytochrome P450 family 1 subfamily A member 2)
- CYP2D6 (cytochrome P450 family 2 subfamily D member 6 (gene/pseudogene))
- CYP2C9 (cytochrome P450 family 2 subfamily C member 9)
- CYP3A4 (cytochrome P450 family 3 subfamily A member 4)

Compound: busulfan
